# photoreceptor disc membrane

Organism: Homo sapiens
Source: Harmonizome dataset COMPARTMENTS Curated Protein Localization Evidence Scores
Set type: cellular component
Association: protein-cellular component associations by integrating evidence from manual literature curation
Measurement: association by literature curation

Ovally-shaped membranous stack located inside the photoreceptor outer segment, and containing densely packed molecules of the photoreceptor protein rhodopsin that traverse the lipid bilayer. Disc membranes are apparently derived from the plasma membrane in the region of the cilium that connects the photoreceptor outer segment to the inner segment. (Gene Ontology, GO_0097381)

Genes (15):
SPTBN5, GRK1, GUCA1B, GUCA1C, GUCA1A, PDE6G, PDE6A, PDE6B, GUCY2F, GUCY2D, GNAT1, RHO, ABCA4, GNB1, GNGT1
